Organism: Homo sapiens
Source: ChEA3 tissue library, lymphatic
Content: genes co-expressed with the factor in samples of this tissue

Co-expressed genes (300):
PAIP2, CASP8AP2, ZFTA, RP11-113C12.4, AC093642.5, API5, BMS1, AC213203.1, MDP1, RP4-614O4.11, RPSAP41, ZNF596, UBE2Q2P1, ZNF518A, OBI1, RP11-6L6.2, VPS11, HCG22, RP11-795F19.5, RP11-453E17.3, RP11-111F5.5, CTD-2547E10.6, MRPS31P4, SMURF2P1, PPP1R2,
AC009120.3, TRPC5OS, IFT70B, BMS1P7, GS1-259H13.13, RP3-511B24.5, ZFP90, SMIM2, PPP1R2B, FAM238A, RP1-37E16.12, SUGT1, WASHC2FP, MIPEPP3, RP3-461F17.3, CTD-2313N18.7, CTD-2666L21.1, RP11-123K3.4, ATE1OSP, RP1-302G2.5, H2BC1, TSSK1B, CXorf51B, BMS1P3, AC096579.13,
TRGV1, AC092835.2, PGBD4P3, HSFY2, MRPL35P3, MBLAC1, HSPA14, NOL12, CATSPERZ, SUGT1P1, ENPP7P1, AC005779.2, RP11-27I1.4, RP11-402G3.5, CHMP4A, OR7E47P, ERICH6, LA16C-306E5.2, ALG1L2, GNRHR, ARMH4, CDK2, TUBA1B, RPL23AP53, ESRRAP2,
AC092651.1, KIF27, ZNF550, PSPC1P1, RP11-402G3.3, HMGB3P20, INHCAP, RP11-343C2.7, RP11-343C2.9, TUBA3C, SAPCD1, FIGNL2, RP11-475I24.9, CSPG4P5, C16orf82, AC010547.9, RP3-465N24.5, RP11-128B16.5, RP11-505K9.4, BBOF1, PDZK1P1, AC004381.8, NR2E3, RP11-206L10.8, RP11-885B4.2,
AC007875.2, RP11-303G3.6, RNASE11, RP5-937E21.8, SERGEF, WASHC2EP, STRIP1, ANKRD18CP, ZNF512, CCDC179, CSPG4P11, CST13P, BMS1P4, ZNF705EP, ALX3, HCG27, PARGP1, RP11-141C7.2, FUT4, WEE2, DEFB109D, RASA4DP, AC010980.2, PGAM2, RP11-84A14.6,
DEFB109B, PFN1P4, CH17-478G19.2, E2F4, RP11-106M3.2, RFX4, AC008132.13, RP11-23J9.6, RP11-382B18.5, RP11-407P15.1, RIOX1, RP1-172N19.1, FAM236A, GPN1, SPNS1, PRIM2, RPS21P4, GPR79P, RP11-392E22.5, LRRC7, XX-FW81066F1.2, ZDHHC4, RP13-33H18.1, RPL23AP87, NKAPP1,
RP11-15H20.8, LRRC37BP1, DCP1A, RNY4P13, RP11-262H14.11, FADD, LINC00674, CTB-161M19.2, GS1-600G8.4, CD99P1, TDH, SPDYE18, INCA1, NBPF5P, PFN1P3, NUPR2, RP11-756A22.7, CSNK1G1, MISFA, RP11-1223D19.1, ADAM7, TRIM26BP, NBDY, POM121L9P, PPP1R2P1,
AC016582.2, CDIPTOSP, CCDC196, RP11-690I21.3, RP11-104G3.2, RP11-145E5.5, ANOS2P, ZNF718, PIGBOS1, TPTE, CSPG4P10, RP11-574E24.3, GLUD1P2, C10orf143, XXBAC-BPG32J3.20, ROCK1, RP11-643G16.4, KDM4A, POLDIP2, CERS6, MRPS31P5, RP11-369J21.13, TEX21P, ULK4P2, BEND3P1,
BRD3OS, GCSHP3, TMEM265, CEP164P1, SYNJ2BP-COX16, ABHD16A, ZBTB45P1, ZNF629, SSUH2, ZNF761, CFAP99, BMS1P2, VMA12, TZMP1, GOLGA8M, GFOD3P, NBPF1, ADAM20P1, RP11-50E11.2, THTPA, OR7E126P, TTC36, AC068279.3, ANKRD20A5P, RAB40AL,
RP11-73B2.6, NEURL4, OR5BK1P, MRPL46, IQCH, PARG, RP11-23J9.7, GAPDHS, AC018804.6, KIZ, ERMAP, ZNF154, CCDC192, FGF11, SEC22B, EYA4, MATN1, AF011889.5, RP11-6B6.3, RP11-55J15.2, CTD-2116N17.1, SLC71A3P, SCAMP1, THAP9, LRRC77P,
EXO5, AC130709.1, RP11-43F13.1, PKD1L3, PFN1P8, POLR1HASP, SEPTIN14P19, RP11-508N22.9, POLR1H, AC007228.8, RP11-249L12.1, SHQ1, TPTEP1, CH17-270A2.2, RFPL3S, RBM4B, TRGV2, RP11-763B22.3, CCDC150P1, PDPK2P, WDR77, AP002884.2, RP11-108M9.5, PRPF18, CCDC180,
IDSP1, TMEM191A, AAMDC, ZNF232, TSTD3P, ACYP2, CARHSP1, RP13-726E6.2, AL450992.6, RP11-346J10.2, C20orf204, AC000095.12, PCBP1, RPL7P42, PCBP2, LIAT1, SMIM10L2B, ATXN7L3B, ADSL, HOXA3, PDXDC1, RP11-322N21.2, SVIL2P, CWC15, C6orf47

Transcription factor: ZNF22 (zinc finger protein 22)
